Mismatch Repair
Homo sapiens, Harmonizome dataset Reactome Pathways 2024

A system for the correction of errors in which an incorrect base, which cannot form hydrogen bonds with the corresponding base in the parent strand, is incorporated into the daughter strand. The mismatch repair system promotes genomic fidelity by repairing base-base mismatches, insertion-deletion loops and heterologies generated during DNA replication and recombination. (Gene Ontology, GO_0006298)

Link: https://reactome.org/PathwayBrowser/#/R-HSA-5358508
Set type: pathway
Association: protein-pathway associations from curated pathways
Measurement: association by literature curation

Genes (15):
- MSH2 (mutS homolog 2)
- MLH1 (mutL homolog 1)
- POLD2 (DNA polymerase delta 2, accessory subunit)
- RPA1 (replication protein A1)
- LIG1 (DNA ligase 1)
- POLD1 (DNA polymerase delta 1, catalytic subunit)
- RPA2 (replication protein A2)
- MSH6 (mutS homolog 6)
- PMS2 (PMS1 homolog 2, mismatch repair system component)
- EXO1 (exonuclease 1)
- PCNA (proliferating cell nuclear antigen)
- MSH3 (mutS homolog 3)
- POLD3 (DNA polymerase delta 3, accessory subunit)
- RPA3 (replication protein A3)
- POLD4 (DNA polymerase delta 4, accessory subunit)
